# regulation of sorocarp stalk cell differentiation

Organism: Dictyostelium discoideum
Source: Gene Ontology annotations
Aspect: biological process
Evidence codes: IGI genetic interaction; IMP mutant phenotype

Any process that modulates the frequency, rate or extent of sorocarp stalk cell differentiation. An example of this process is found in Dictyostelium discoideum.

Genes annotated directly (8):
- rcdK (NDT80/PhoG-like protein): acts upstream of or within, IMP PMID:22811266
- snfA (AMP-activated protein kinase alpha subunit): acts upstream of or within, IMP PMID:28701378
- acaA (adenylate cyclase): acts upstream of or within, IMP PMID:28057864
- pkaC (PKA family protein kinase): acts upstream of or within, IGI with culB PMID:12455979; IMP PMID:28057864; IMP PMID:8275851
- srfC (hypothetical protein): acts upstream of or within, IMP PMID:23577638
- pkaR (protein kinase A regulatory subunit): acts upstream of or within, IGI with culB PMID:12455979
- pinA (hypothetical protein): acts upstream of or within, IMP PMID:27836548
- calA (hypothetical protein): acts upstream of or within, IMP PMID:22595345

Further genes annotated to more specific terms (10):
- dimB (hypothetical protein)
- gtaG (GATA zinc finger domain-containing protein 7)
- alxA (ALG-2 interacting protein X)
- DDB_G0283453 (hypothetical protein)
- culB (cullin B)
- psiA (PA14 domain-containing protein)
- dimA (hypothetical protein)
- warA (homeodomain containing protein)
- cnbA (CaM-dependent protein phosphatase, regulatory subunit)
- yelA (initiation factor eIF-4 gamma middle domain-containing protein)

Identifier: GO:0031285
Synonyms: regulation of stalk cell differentiation
Parent terms: is a regulation of cell differentiation
Regulates: regulates sorocarp stalk cell differentiation
Child terms with annotated genes: negative regulation of sorocarp stalk cell differentiation (5); positive regulation of sorocarp stalk cell differentiation (5)
